Organism: Mus musculus
Source: CellMarker 2.0
Tissue: Skin
Condition: Melanoma

Marker genes (27):
- Fcrl1 (Fc receptor-like 1): experiment (PMID 32051401)
- Bcl11a (BCL11 transcription factor A): experiment (PMID 32051401)
- Plcg2 (phospholipase C, gamma 2): experiment (PMID 32051401)
- Cd79b (CD79B antigen): experiment (PMID 32051401)
- Stap1 (signal transducing adaptor family member 1): experiment (PMID 32051401)
- Niban3 (niban apoptosis regulator 3): reported as Fam129c; experiment (PMID 32051401)
- Irf8 (interferon regulatory factor 8): experiment (PMID 32051401)
- P2rx5 (purinergic receptor P2X, ligand-gated ion channel, 5): experiment (PMID 32051401)
- Blk (Blk proto-oncogene, Src family tyrosine kinase): experiment (PMID 32051401)
- Cd22 (CD22 antigen): experiment (PMID 32051401)
- Bank1 (B cell scaffold protein with ankyrin repeats 1): experiment (PMID 32051401)
- Aff3 (AF4/FMR2 family, member 3): experiment (PMID 32051401)
- Cd79a (CD79A antigen (immunoglobulin-associated alpha)): experiment (PMID 32051401)
- Cd19 (CD19 antigen): experiment (PMID 32051401)
- Pou2f2 (POU domain, class 2, transcription factor 2): experiment (PMID 32051401)
- Blnk (B cell linker): experiment (PMID 32051401)
- Cxcr5 (C-X-C motif chemokine receptor 5): experiment (PMID 32051401)
- Ralgps2 (Ral GEF with PH domain and SH3 binding motif 2): experiment (PMID 32051401)
- Hvcn1 (hydrogen voltage-gated channel 1): experiment (PMID 32051401)
- Ms4a1 (membrane-spanning 4-domains, subfamily A, member 1): experiment (PMID 32051401)
- Fcrla (Fc receptor-like A): experiment (PMID 32051401)
- Ccr6 (C-C motif chemokine receptor 6): experiment (PMID 32051401)
- Cd37 (CD37 antigen): experiment (PMID 32051401)
- H2-Ob (histocompatibility 2, O region beta locus): experiment (PMID 32051401)
- Rubcnl (RUN and cysteine rich domain containing beclin 1 interacting protein like): reported as 5031414D18Rik; experiment (PMID 32051401)
- Pou2af1 (POU domain, class 2, associating factor 1): experiment (PMID 32051401)
- Pax5 (paired box 5): experiment (PMID 32051401)

Cell type: B cell, Skin, Melanoma
Cell Ontology: CL:0000236
Papers: Stroma remodeling and reduced cell division define durable response to PD-1 blockade in melanoma. Nature communications 2020 (PMID 32051401)
